# LINC02814

Organism: Homo sapiens
Source: Enrichr library lncHUB lncRNA Co-Expression
Set type: genes whose expression correlates most with the named gene across public RNA-seq samples
Resource: https://amp.pharm.mssm.edu/lnchub/

Genes (100):
AFAP1L2, AP1M2, APLP2, ARMCX2, ARMCX3, ATP13A4, BHLHE41, BMAL1, C10orf95, C16orf46, CADM1, CCDC187, CRYGN, CTNNAL1, CTSB, DAPK2, DCSTAMP, DHRS3, DOCK9, DRC11, DTX4, DUSP6, ECRG4, EPHA4, EXOC6,
FGFRL1, FOXE1, FRMD3, FSCN2, GABRB2, GAL3ST3, GRAMD2B, HHEX, HIRA, IMPG2, ISCA2, ITGA9, KIAA1217, KLHL14, LCA5, LCN12, LMO3, LONRF2, LTBP3, MFSD6L, MGAT4C, MROH1, MUC15, NAB2, NKX2-1,
NOD1, NPC2, NPNT, NR2F6, OR4D6, OR5A1, PALM3, PAX8, PDE5A, PLPP3, PPP1R13B, PPP1R21, PROS1, RAB11B, RAPGEF3, RGL3, RSPH6A, RTL4, RXRG, S100A13, S100A5, SFTA3, SH3BGRL2, SHE, SLC17A5,
SLC25A29, SLC25A38, SLC27A6, SLC30A2, SLC39A10, SNX1, SNX5, SPRING1, ST3GAL5, TCERG1L, TCTN3, TG, TMEM243, TRMT44, TSHR, TSTD1, UCP2, VSTM4, WDR86, ZBED2, ZBTB7C, ZDHHC2, ZMYND12, ZNF319, ZNF486
